Organism: Canis lupus familiaris
Source: Gene Ontology annotations
Aspect: cellular component
Evidence codes: IBA biological aspect of ancestor; IEA electronic annotation

Genes annotated directly (3):
- PDZD7 (PDZ domain containing 7): part of, IEA
- USH1C (USH1 protein network component harmonin): part of, IEA
- WHRN (whirlin): part of, IBA; IEA

GO term: stereocilia ankle link complex
A complex of proteins that connect growing stereocilia in developing cochlear hair cells, composed of Vlgr1, usherin, vezatin, and whirlin.
Identifier: GO:0002142
Parent terms: is a protein-containing complex; part of stereocilia ankle link
